Isoleucine biosynthesis
Mus musculus, PANTHER Pathway, Enrichment Map gene sets

Identifier: P02748
Note: members projected from human orthologs

Genes (3):
- Hacl2 (2-hydroxyacyl-CoA lyase 2)
- Bcat1 (branched chain aminotransferase 1, cytosolic)
- Bcat2 (branched chain aminotransferase 2, mitochondrial)
